# EIF2S2

Organism: Homo sapiens
Source: miEAA, miRTarBase mature

microRNAs (24):
- hsa-miR-128-3p
- hsa-miR-1178-5p
- hsa-miR-3681-3p
- hsa-miR-4477b
- hsa-miR-6892-5p
- hsa-miR-548am-3p
- hsa-miR-548ae-3p
- hsa-miR-548x-3p
- hsa-miR-548bb-3p
- hsa-miR-363-3p
- hsa-miR-8062
- hsa-miR-124-3p
- hsa-miR-548ac
- hsa-miR-548aj-3p
- hsa-miR-548z
- hsa-miR-548j-3p
- hsa-miR-27b-3p
- hsa-miR-548h-3p
- hsa-miR-7856-5p
- hsa-miR-27a-3p
- hsa-miR-548ah-3p
- hsa-miR-548d-3p
- hsa-miR-548aq-3p
- hsa-miR-216a-3p
